type II interferon-mediated signaling pathway
Gallus gallus, Gene Ontology annotations

The series of molecular signals initiated by interferon-gamma binding to its receptor on the surface of a target cell, and ending with the regulation of a downstream cellular process, e.g. transcription. Interferon gamma is the only member of the type II interferon found so far.

Identifier: GO:0060333
Synonyms: gamma-interferon-mediated signaling pathway; immune interferon signaling pathway; interferon-gamma-mediated signaling pathway; interferon-gamma-mediated signalling pathway; type II IFN-mediated signaling pathway
Parent terms: is a interferon-mediated signaling pathway; part of cellular response to type II interferon
Aspect: biological process
Evidence codes: IBA biological aspect of ancestor; IEA electronic annotation

Genes annotated directly (1):
- INFG (interferon gamma): involved in, IBA; IEA

Genes annotated directly: involved in, IEA (5):
- IRF1 (interferon regulatory factor 1)
- JAK1 (Janus kinase 1)
- STAT1 (signal transducer and activator of transcription 1)
- STAT4 (signal transducer and activator of transcription 4)
- TYK2 (tyrosine kinase 2)
